Organism: Rattus norvegicus
Source: Rat Genome Database disease ontology annotations
Further genes annotated only to more specific terms: 1043
Evidence codes: IEP expression pattern; ISO sequence orthology; ISS sequence or structural similarity

Genes annotated directly (24):
- Brca2 (BRCA2, DNA repair associated): ISO from ClinVar; ISO from ClinVar PMID:10699917
- Cdkn1a (cyclin-dependent kinase inhibitor 1A): ISO PMID:9252195
- Brip1 (BRCA1 interacting DNA helicase 1): ISO from ClinVar PMID:16116423
- Smad4 (SMAD family member 4): ISO from ClinVar PMID:10764709
- Fancg (FA complementation group G): ISO from ClinVar
- Tp53 (tumor protein p53): ISO from ClinVar PMID:10411893
- Fance (FA complementation group E): ISO from ClinVar PMID:11001585
- Kdr (kinase insert domain receptor): treatment, ISO PMID:17414626
- Hnrnpa2b1 (heterogeneous nuclear ribonucleoprotein A2/B1): severity, IEP PMID:21472101
- Chd3 (chromodomain helicase DNA binding protein 3): disease progression, IEP PMID:21472101
- Raf1 (Raf-1 proto-oncogene, serine/threonine kinase): IEP PMID:2278633
- Myc (MYC proto-oncogene, bHLH transcription factor): ISS from MouseDO
- Rbbp8 (RB binding protein 8, endonuclease): ISO from ClinVar PMID:28492532
- Pold1 (DNA polymerase delta 1, catalytic subunit): ISO from ClinVar
- Acvr1b (activin A receptor type 1B): ISO from ClinVar PMID:25741868
- Mir155 (microRNA 155): ISO PMID:28660759
- Stk11 (serine/threonine kinase 11): ISO from ClinVar PMID:15188174
- Brca1 (BRCA1, DNA repair associated): ISO from ClinVar PMID:25741868
- Ercc4 (ERCC excision repair 4, endonuclease catalytic subunit): ISO from ClinVar PMID:20221251
- Kras (KRAS proto-oncogene, GTPase): ISO from ClinVar PMID:11668624; ISS from MouseDO
- Tsc1 (TSC complex subunit 1): ISO PMID:25425965
- Cdkn2a (cyclin-dependent kinase inhibitor 2A): susceptibility, ISO PMID:10922411
- Mtor (mechanistic target of rapamycin kinase): treatment, ISO PMID:25425965
- Chek2 (checkpoint kinase 2): ISO from ClinVar PMID:10617473

Disease: pancreatic carcinoma
A pancreas cancer that derives from epithelial cells located in the exocrine pancreas.
Identifier: DOID:4905
Synonyms: carcinoma of pancreas; exocrine pancreas carcinoma; pancreatic acinar carcinoma
Parent terms: is a malignant exocrine pancreas neoplasm; is a carcinoma
Child terms with annotated genes: pancreatic ductal carcinoma (135); pancreatic adenocarcinoma (972); pancreatic solid pseudopapillary carcinoma (1)
